Iron (II) and 2-oxoglutarate dependent oxygenases
Homo sapiens, HGNC gene groups

References: PMID:29494239, PMID:25997831, PMID:26152730.

Identifier: HGNC group 1368
Child terms with annotated genes: Lysine demethylases (KDM) (27); JmjC hydroxylases (3)

Members (6):
- HSPBAP1 (HSPB1 associated protein 1)
- JARID2 (jumonji and AT-rich interaction domain containing 2)
- JMJD6 (jumonji domain containing 6, arginine demethylase and lysine hydroxylase)
- JMJD7 (jumonji domain containing 7)
- RIOX1 (ribosomal oxygenase 1)
- RIOX2 (ribosomal oxygenase 2)

Further genes annotated to more specific terms (30):
ALKBH4, HIF1AN, HR, JMJD1C, JMJD4, KDM1A, KDM1B, KDM2A, KDM2B, KDM3A, KDM3B, KDM4A, KDM4B, KDM4C, KDM4D, KDM4E, KDM4F, KDM5A, KDM5B, KDM5C, KDM5D, KDM6A, KDM6B, KDM7A, KDM8,
PHF2, PHF8, RSBN1, TYW5, UTY
